ribosomal large subunit export from nucleus
Homo sapiens, Gene Ontology annotations

The directed movement of a ribosomal large subunit from the nucleus into the cytoplasm.

Identifier: GO:0000055
Synonyms: ribosomal large subunit export from cell nucleus; ribosomal large subunit export out of nucleus; ribosomal large subunit transport from nucleus to cytoplasm; ribosomal large subunit-nucleus export
Parent terms: is a ribosomal subunit export from nucleus
Aspect: biological process
Evidence codes: IBA biological aspect of ancestor; IEA electronic annotation; IMP mutant phenotype

Genes annotated directly (7):
- NUP160 (nucleoporin 160): involved in, IBA
- NUP88 (nucleoporin 88): involved in, IEA; IBA
- SDAD1 (SDA1 domain containing 1): involved in, IEA; IBA
- NMD3 (NMD3 ribosome export adaptor): involved in, IMP PMID:12773398; IBA
- RAN (RAN, member RAS oncogene family): involved in, IMP PMID:12773398; IBA
- XPO1 (exportin 1): involved in, IMP PMID:12773398; IBA
- NPM1 (nucleophosmin 1): involved in, IBA
